# MP:0001491 unresponsive to tactile stimuli

Organism: Mus musculus
Source: Enrichr library MGI Mammalian Phenotype 2017
Set type: genes associated with a phenotype

Genes (19):
- Slc17a7 (solute carrier family 17 (sodium-dependent inorganic phosphate cotransporter), member 7)
- Erbb3 (erb-b2 receptor tyrosine kinase 3)
- Slc7a7 (solute carrier family 7 (cationic amino acid transporter, y+ system), member 7)
- Ntrk1 (neurotrophic tyrosine kinase, receptor, type 1)
- Kif1a (kinesin family member 1A)
- Snap25 (synaptosomal-associated protein 25)
- Stac3 (SH3 and cysteine rich domain 3)
- Kif1b (kinesin family member 1B)
- Mapk6 (mitogen-activated protein kinase 6)
- Cdk5 (cyclin dependent kinase 5)
- Dlg2 (discs large MAGUK scaffold protein 2)
- Ryr1 (ryanodine receptor 1, skeletal muscle)
- Atp1a2 (ATPase, Na+/K+ transporting, alpha 2 polypeptide)
- Klf7 (Kruppel-like transcription factor 7 (ubiquitous))
- Nrg1 (neuregulin 1)
- Musk (muscle, skeletal, receptor tyrosine kinase)
- Sox10 (SRY (sex determining region Y)-box 10)
- Nbea (neurobeachin)
- Map1b (microtubule-associated protein 1B)
